Organism: Homo sapiens
Source: miEAA, NPInter mature

microRNAs (34):
- hsa-miR-135b-5p
- hsa-miR-370-3p
- hsa-miR-760
- hsa-miR-378h
- hsa-miR-1249-3p
- hsa-miR-96-5p
- hsa-miR-92a-1-5p
- hsa-miR-346
- hsa-miR-744-3p
- hsa-miR-874-3p
- hsa-miR-378e
- hsa-miR-613
- hsa-miR-6893-3p
- hsa-miR-92b-3p
- hsa-miR-328-3p
- hsa-miR-378i
- hsa-miR-422a
- hsa-miR-378d
- hsa-miR-378b
- hsa-miR-378f
- hsa-miR-184
- hsa-miR-25-3p
- hsa-miR-296-3p
- hsa-miR-493-5p
- hsa-miR-378a-5p
- hsa-miR-138-2-3p
- hsa-miR-423-5p
- hsa-miR-331-3p
- hsa-miR-3184-3p
- hsa-miR-615-3p
- hsa-miR-665
- hsa-miR-652-3p
- hsa-miR-1224-3p
- hsa-miR-378c

microRNA set: NONHSAG007344
